# abolished RNA polymerase II proximal promoter sequence-specific DNA binding

Organism: Schizosaccharomyces pombe
Source: PomBase single-locus phenotype annotations

A molecular function phenotype in which DNA binding at an RNA polymerase II proximal promoter by a gene product does not occur, when a gene or the bound DNA sequence is mutated. The affected gene product may be encoded by the mutated gene, or by a different gene. An RNA polymerase II proximal promoter is a sequence of DNA that is in cis with and relatively close to a core promoter for RNA polymerase II.

Genes whose perturbation gives this phenotype (13):
- pcr1 (DNA-binding transcription factor Pcr1): pcr1delta (deletion, gel electrophoresis) PMID:9135083; pcr1delta (deletion, gel electrophoresis) PMID:15448137; pcr1delta (deletion, Chromatin immunoprecipitation experiment) PMID:28652406
- cgs2 (dual-specifity cAMP/cGMP phosphodiesterase Cgs2): cgs2-p.CRE-mut (nucleotide_mutation, Not assayed or wild type, gel electrophoresis) PMID:15448137
- res1 (MBF transcription factor complex subunit Res1): res1-1-45 (partial_amino_acid_deletion, Not assayed or wild type, Electrophoretic mobility shift assay data) PMID:7739540
- loz1 (zf-C2H2 type transcription factor): loz1-C470G (amino_acid_mutation, Not assayed or wild type, Electrophoretic mobility shift assay data) PMID:24003116
- rad51 (RecA family recombinase RAD51): rad51-CT2CA (nucleotide_mutation, Not assayed or wild type, Electrophoretic mobility shift assay data) PMID:11073995
- mfm1 (M-factor precursor Mfm1): mfm1-promoter(M-box-mut1) (nucleotide_mutation, Not assayed or wild type, Other) PMID:9233811
- sty1 (mitogen-activated protein kinase Sty1): sty1delta (deletion, gel electrophoresis) PMID:15448137
- fep1 (Fe-sensing transcription factor Fep1): fep1-R184A,R185A,D186A,E187A (amino_acid_mutation, Not assayed or wild type, gel electrophoresis) PMID:15866870
- atf1 (Atf-CREB family transcription factor Atf1): atf1::ura4 (disruption, gel electrophoresis) PMID:9135083; atf1delta (deletion, gel electrophoresis) PMID:15448137
- pap1 (DNA-binding transcription factor, oxidative stress-responsive Pap1/Caf3): pap1delta (deletion, Chromatin immunoprecipitation experiment) PMID:28652406; pap1-C523D (amino_acid_mutation, Not assayed or wild type, Chromatin immunoprecipitation experiment) PMID:22344694; pap1-C523D (amino_acid_mutation, Not assayed or wild type, Chromatin immunoprecipitation experiment) PMID:28652406
- pho7 (transcription factor Pho1): pho7-Y335F (amino_acid_mutation, Not assayed or wild type, Electrophoretic mobility shift assay data) PMID:31010807; pho7-R332A (amino_acid_mutation, Not assayed or wild type, Electrophoretic mobility shift assay data) PMID:31010807; pho7-Y335A (amino_acid_mutation, Not assayed or wild type, Electrophoretic mobility shift assay data) PMID:31010807; 3 more
- mei2 (RNA-binding protein Mei2): mei2-delta12M1 (nucleotide_mutation, Not assayed or wild type, Enzyme assay data) PMID:1657709; mei2-delta12M2 (nucleotide_mutation, Not assayed or wild type, Enzyme assay data) PMID:1657709
- cdc10 (DNA-binding transcription factor, MBF transcription factor complex subunit Cdc10): cdc10-K28 (amino_acid_mutation, Not assayed or wild type, gel electrophoresis) PMID:1734281

Further genes annotated to more specific terms (2):
mbx1, plo1

Identifier: FYPO:0002003
Synonyms: RNA polymerase II proximal promoter sequence-specific DNA binding abolished
Parent terms: is a abolished DNA binding
Child terms with annotated genes: abolished DNA binding at PCB (2)
